Organism: Escherichia coli K-12
Source: Gene Ontology annotations
Aspect: cellular component
Evidence codes: IDA direct assay; IEA electronic annotation; IPI physical interaction

Genes annotated directly (4):
- fadA (3-ketoacyl-CoA thiolase): part of, IDA PMID:3286611; IPI PMID:368024
- fadB (multifunctional enoyl-CoA hydratase, 3-hydroxyacyl-CoA epimerase, Delta(3)-cis- Delta(2)-trans-enoyl-CoA isomerase, L-3-hydroxyacyl-CoA dehydrogenase): part of, IDA PMID:3286611; IPI PMID:368024; IEA
- fadJ (multifunctional 3-hydroxyacyl-CoA dehydrogenase/3-hydroxyacyl-CoA epimerase/enoyl-CoA hydratase FadJ): part of, IDA PMID:12270828
- fadI (3-ketoacyl-CoA thiolase FadI): part of, IDA PMID:12270828

GO term: fatty acid beta-oxidation multienzyme complex
A multienzyme complex possessing three kinds of enzymes that catalyze the chain reactions in the fatty acid beta-oxidation cycle, enoyl-CoA hydratase (ECH), 3-hydroxyacyl-CoA dehydrogenase (HACD), and acetyl-CoA C-acyltransferase (KACT).
Identifier: GO:0036125
Parent terms: is a oxidoreductase complex; is a transferase complex
